Curated Gene Ontology annotations of one organism
Evidence codes: ISS sequence or structural similarity

host cell cytoplasm (cellular component, GO:0030430)
- L (Large structural protein): located in, ISS
- M (Matrix protein): located in, ISS

host cell endomembrane system (cellular component, GO:0033645)
- M: located in, ISS

viral membrane (cellular component, GO:0036338)
- G (Glycoprotein): located in, ISS

virion membrane (cellular component, GO:0055036)
- M: located in, ISS

entry receptor-mediated virion attachment to host cell (biological process, GO:0098670)
- G: involved in, ISS

fusion of virus membrane with host endosome membrane (biological process, GO:0039654)
- G: involved in, ISS

negative stranded viral RNA replication (biological process, GO:0039689)
- L: involved in, ISS

GTPase activity (molecular function, GO:0003924)
- L: enables, ISS

Organism: Rabies virus China/MRV
